# Ptch2

Organism: Mus musculus
Source: miEAA, NPInter mature

microRNAs (5):
mmu-miR-182-5p, mmu-miR-218-5p, mmu-miR-6240, mmu-miR-7002-3p, mmu-miR-96-5p
